# pyruvate biosynthetic process

Organism: Pseudomonas aeruginosa PAO1
Source: Gene Ontology annotations
Aspect: biological process
Evidence codes: IEA electronic annotation

The chemical reactions and pathways resulting in the formation of pyruvate, 2-oxopropanoate.

Genes annotated directly (2):
- PA5357 (hypothetical protein): involved in, IEA
- PA4872 (hypothetical protein): involved in, IEA

Identifier: GO:0042866
Synonyms: pyruvate anabolism; pyruvate biosynthesis; pyruvate formation; pyruvate synthesis
Parent terms: is a pyruvate metabolic process; is a monocarboxylic acid biosynthetic process
